Organism: Mus musculus
Source: Rat Genome Database disease ontology annotations
Evidence codes: EXP inferred from experiment; IEP expression pattern; ISO sequence orthology

Genes annotated directly (17):
- Alb (albumin): ISO from CTD PMID:10916085
- Ccl1 (C-C motif chemokine ligand 1): ISO from CTD PMID:10385480
- Ccl11 (C-C motif chemokine ligand 11): ISO PMID:21952467
- Ccl2 (C-C motif chemokine ligand 2): ISO from CTD PMID:10385480
- Ccl7 (C-C motif chemokine ligand 7): ISO from CTD PMID:10385480
- Cd46 (CD46 antigen, complement regulatory protein): ISO from ClinVar
- Clcn5 (chloride channel, voltage-sensitive 5): ISO from ClinVar
- Crp (C-reactive protein, pentraxin-related): IEP PMID:21383672; ISO from CTD PMID:17014549; ISO PMID:21383672 | onset, ISO PMID:21383672
- Cyp2c65 (cytochrome P450, family 2, subfamily c, polypeptide 65): ISO from CTD PMID:19814645
- Cyp2d22 (cytochrome P450, family 2, subfamily d, polypeptide 22): ISO from CTD PMID:19814645
- Dcn (decorin): ISO from CTD PMID:16005714
- Ngf (nerve growth factor): ISO from CTD PMID:16889433
- Ren1 (renin 1 structural): ISO from ClinVar
- Ren2 (renin 2 tandem duplication of Ren1): EXP from CTD PMID:27428043
- Rnls (renalase, FAD-dependent amine oxidase): ISO PMID:24022426
- Thbs1 (thrombospondin 1): ISO from CTD PMID:16005714
- Xdh (xanthine dehydrogenase): ISO PMID:15933230

Further genes annotated to more specific terms (34):
- Ace (angiotensin I converting enzyme)
- Alx4 (aristaless-like homeobox 4)
- Ambp (alpha 1 microglobulin/bikunin precursor)
- Apoa1 (apolipoprotein A-I)
- B2m (beta-2 microglobulin)
- Bmp7 (bone morphogenetic protein 7)
- Calca (calcitonin/calcitonin-related polypeptide, alpha)
- Cfb (complement factor B)
- Cxcl15 (C-X-C motif chemokine ligand 15)
- Cxcr1 (C-X-C motif chemokine receptor 1)
- Cxcr2 (C-X-C motif chemokine receptor 2)
- Cyb5a (cytochrome b5 type A (microsomal))
- Edn1 (endothelin 1)
- Eps8 (EGFR pathway substrate 8)
- Fan1 (FANCD2/FANCI-associated nuclease 1)
- H2-Aa (histocompatibility 2, class II antigen A, alpha)
- H2-Ab1 (histocompatibility 2, class II antigen A, beta 1)
- H2-Eb1 (histocompatibility 2, class II antigen E beta)
- Hmox1 (heme oxygenase 1)
- Hnf1b (HNF1 homeobox B)
- Il1rn (interleukin 1 receptor antagonist)
- Il3 (interleukin 3)
- Muc1 (mucin 1, transmembrane)
- Nfe2l2 (nuclear factor, erythroid derived 2, like 2)
- Pgf (placental growth factor)
- Pim1 (Pim1, proto-oncogene, serine/threonine kinase)
- Rbp4 (retinol binding protein 4, plasma)
- Retn (resistin)
- Set (SET nuclear proto-oncogene)
- Shank3 (SH3 and multiple ankyrin repeat domains 3)
- Tlr1 (toll-like receptor 1)
- Tlr2 (toll-like receptor 2)
- Tlr4 (toll-like receptor 4)
- Trp53 (transformation related protein 53)

Disease: interstitial nephritis
Inflammation of the interstitial tissue of the kidney. This term is generally used for primary inflammation of KIDNEY TUBULES and/or surrounding interstitium. For primary inflammation of glomerular interstitium, see GLOMERULONEPHRITIS. Infiltration of the inflammatory cells into the interstitial compartment results in EDEMA, increased spaces between the tubules, and tubular renal dysfunction.
Identifier: DOID:1063
Synonyms: interstitial nephritides; renal tubulo-interstitial disease; tubulointerstitial nephritides; tubulointerstitial nephritis
Parent terms: is a nephritis
Child terms with annotated genes: karyomegalic interstitial nephritis (1); pyelonephritis (23); Balkan nephropathy (1); Chronic Tubulointerstitial Nephropathy (4); Megalocytic Interstitial Nephritis (1); Tubulointerstitial Nephritis and Uveitis (5); Acute Tubulointerstitial Nephritis (4); Granulomatous Interstitial Nephritis (1)
